GO term: dorsal/ventral pattern formation
Species: Danio rerio
Database: Gene Ontology annotations
Description: The regionalization process in which the areas along the dorsal/ventral axis are established that will lead to differences in cell differentiation. The dorsal/ventral axis is defined by a line that runs orthogonal to both the anterior/posterior and left/right axes. The dorsal end is defined by the upper or back side of an organism. The ventral end is defined by the lower or front side of an organism.
Identifier: GO:0009953
Synonyms: dorsal-ventral pattern formation; dorsoventral pattern formation
Parent terms: is a regionalization
Child terms with annotated genes: dorsal/ventral axis specification (14); spinal cord dorsal/ventral patterning (8); forebrain dorsal/ventral pattern formation (1); determination of dorsal/ventral asymmetry (29); determination of dorsal identity (12); determination of ventral identity (16)
Aspect: biological process
Evidence codes: IBA biological aspect of ancestor; IDA direct assay; IEA electronic annotation; IGI genetic interaction; IMP mutant phenotype; ISS sequence or structural similarity

Genes annotated directly (74):
- acvr1ba (activin A receptor type 1Ba): acts upstream of or within, IGI with acvr1l PMID:11165484
- acvr1l (activin A receptor, type 1 like): acts upstream of or within, IGI with acvr1ba PMID:11165484; IMP PMID:11165484; IMP PMID:11222141; IMP PMID:11969259; 5 more
- acvr2aa (activin A receptor type 2Aa): acts upstream of or within, IMP PMID:36149406
- admp (anti-dorsalizing morphogenic protein): acts upstream of or within, IMP PMID:11784095; IGI with ZFIN:ZDB-GENO-210406-14 PMID:32064309; IMP PMID:32064309
- ahcyl1 (adenosylhomocysteinase like 1): acts upstream of or within, IDA PMID:16754674; IMP PMID:16754674
- aida (axin interactor, dorsalization associated): acts upstream of or within, IDA PMID:17681137; IMP PMID:17681137 | involved in, IMP PMID:17681137
- ankrd6b (ankyrin repeat domain 6b): acts upstream of or within, IMP PMID:12183362
- ap2a1 (adaptor related protein complex 2 subunit alpha 1): acts upstream of or within, IMP PMID:22484487
- axin1 (axin 1): acts upstream of or within, IDA PMID:10704853; IDA PMID:17681137; IMP PMID:17681137
- axin2 (axin 2 (conductin, axil)): acts upstream of or within, IDA PMID:10704853
- bmpr1ab (bone morphogenetic protein receptor type 1Ab): acts upstream of or within, IGI with ZFIN:ZDB-MRPHLNO-090609-2, ZFIN:ZDB-MRPHLNO-090609-3 PMID:19377468; IGI with ZFIN:ZDB-MRPHLNO-090609-2, ZFIN:ZDB-MRPHLNO-090609-3, ZFIN:ZDB-MRPHLNO-090609-5 PMID:19377468; IGI with ZFIN:ZDB-MRPHLNO-090609-2, ZFIN:ZDB-MRPHLNO-090609-3, ZFIN:ZDB-MRPHLNO-090610-1 PMID:19377468
- bmpr1ba (bone morphogenetic protein receptor type 1Ba): acts upstream of or within, IGI with ZFIN:ZDB-MRPHLNO-090609-2, ZFIN:ZDB-MRPHLNO-090609-3, ZFIN:ZDB-MRPHLNO-090609-5 PMID:19377468
- caprin2 (caprin family member 2): acts upstream of or within, IMP PMID:18762581
- cav1 (caveolin 1): acts upstream of or within, IGI with ctnnb1 PMID:20452340; IMP PMID:20452340
- ccl19a.1 (C-C motif chemokine ligand 19a, tandem duplicate 1): acts upstream of or within, IGI with ZFIN:ZDB-MRPHLNO-121213-1, ZFIN:ZDB-MRPHLNO-121213-2 PMID:23055828; IMP PMID:23055828
- chrd (chordin): acts upstream of or within, IMP PMID:11969259; IGI with fgf8a PMID:15151985; IMP PMID:15151985; IGI with ZFIN:ZDB-MRPHLNO-050221-6, ZFIN:ZDB-MRPHLNO-080212-1 PMID:16890217; 16 more | involved in, IBA
- cops6 (COP9 signalosome subunit 6): acts upstream of or within, IMP PMID:21425078
- ctnnb1 (catenin beta 1): acts upstream of or within, IGI with ctnnb1 PMID:20452340
- ddit4 (DNA damage inducible transcript 4): acts upstream of or within, IMP PMID:23300740
- dnaaf11 (dynein axonemal assembly factor 11): acts upstream of or within, IMP PMID:18539122
- eve1 (even-skipped-like1): acts upstream of or within, IGI with ZFIN:ZDB-MRPHLNO-050509-4, ZFIN:ZDB-MRPHLNO-050509-5, ZFIN:ZDB-MRPHLNO-110111-1 PMID:20950598; IGI with ZFIN:ZDB-MRPHLNO-050509-4, ZFIN:ZDB-MRPHLNO-050509-6, ZFIN:ZDB-MRPHLNO-110111-1 PMID:20950598; IGI with ZFIN:ZDB-MRPHLNO-050509-5, ZFIN:ZDB-MRPHLNO-050509-6, ZFIN:ZDB-MRPHLNO-110111-1 PMID:20950598; IGI with ZFIN:ZDB-MRPHLNO-050509-6, ZFIN:ZDB-MRPHLNO-110111-1 PMID:20950598; 1 more
- fbxl15 (F-box and leucine rich repeat protein 15): acts upstream of or within, IMP PMID:21572392 | involved in, IMP PMID:21572392
- fcho1 (FCH and mu domain containing endocytic adaptor 1): acts upstream of or within, IGI with ZFIN:ZDB-MRPHLNO-060920-2, ZFIN:ZDB-MRPHLNO-120614-7 PMID:22484487; IMP PMID:22484487
- fgf3 (fibroblast growth factor 3): acts upstream of or within, IMP PMID:14757644; IMP PMID:15151985; IMP PMID:15228953
- fgf8a (fibroblast growth factor 8a): acts upstream of or within, IMP PMID:11802165; IGI with chrd PMID:15151985; IMP PMID:15151985; IDA PMID:16890217 | involved in, IBA
- fgfr1a (fibroblast growth factor receptor 1a): acts upstream of or within, IMP PMID:15151985
- foxh1 (forkhead box H1): acts upstream of or within, IMP PMID:10996071
- fsta (follistatin a): acts upstream of or within, IDA PMID:16890217; IMP PMID:9882485
- fstl1b (follistatin like 1b): acts upstream of or within, IGI with ZFIN:ZDB-MRPHLNO-050221-6, ZFIN:ZDB-MRPHLNO-080212-1, ZFIN:ZDB-MRPHLNO-080214-1 PMID:16890217; IGI with ZFIN:ZDB-MRPHLNO-050221-6, ZFIN:ZDB-MRPHLNO-080214-1 PMID:16890217
- gdf6a (growth differentiation factor 6a): acts upstream of or within, IMP PMID:12601179; IMP PMID:19164594
- gsc (goosecoid): acts upstream of or within, IDA PMID:19369398; IGI with ZFIN:ZDB-GENO-070516-1, ZFIN:ZDB-MRPHLNO-060321-1 PMID:19369398; IGI with ZFIN:ZDB-MRPHLNO-050221-6, ZFIN:ZDB-MRPHLNO-060321-1 PMID:19369398
- hdac1 (histone deacetylase 1): acts upstream of or within, IGI with ZFIN:ZDB-MRPHLNO-041116-3, ZFIN:ZDB-MRPHLNO-120606-3 PMID:22595677
- hdac3 (histone deacetylase 3): acts upstream of or within, IGI with ZFIN:ZDB-MRPHLNO-080825-1, ZFIN:ZDB-MRPHLNO-120606-3 PMID:22595677
- hhex (hematopoietically expressed homeobox): involved in, IMP PMID:10531010
- hwa (huluwa): involved in, IDA PMID:30467143
- igf1 (insulin like growth factor 1): acts upstream of or within, IMP PMID:15602699
- igfals (insulin like growth factor binding protein, acid labile subunit): acts upstream of or within, IMP PMID:32828812
- il17rd (interleukin 17 receptor D): acts upstream of or within, IMP PMID:11802165
- ipo8 (importin 8): acts upstream of or within, IMP PMID:34010604
- jag1b (jagged canonical Notch ligand 1b): acts upstream of or within, IMP PMID:20431122; IGI with ZFIN:ZDB-GENO-240330-5 PMID:36578958 | involved in, IEA
- kmt5aa (lysine methyltransferase 5Aa): acts upstream of or within, IGI with ZFIN:ZDB-MRPHLNO-041217-12, ZFIN:ZDB-MRPHLNO-041217-13, ZFIN:ZDB-MRPHLNO-110401-1 PMID:21282610; IMP PMID:21282610
- lhx1a (LIM homeobox 1a): involved in, ISS
- lzts2a (leucine zipper, putative tumor suppressor 2a): acts upstream of or within, IDA PMID:22057270; IMP PMID:22057270
- max (myc associated factor X): acts upstream of or within, IDA PMID:22522081; IMP PMID:22522081
- msx1b (muscle segment homeobox 1b): acts upstream of or within, IDA PMID:16631154
- nog1 (noggin 1): acts upstream of or within, IMP PMID:10491267; IMP PMID:15151985; IGI with ZFIN:ZDB-MRPHLNO-050221-6, ZFIN:ZDB-MRPHLNO-080212-1 PMID:16890217; IGI with ZFIN:ZDB-MRPHLNO-050221-6, ZFIN:ZDB-MRPHLNO-080212-1, ZFIN:ZDB-MRPHLNO-080214-1 PMID:16890217; 3 more | involved in, IBA
- nog3 (noggin 3): acts upstream of or within, IMP PMID:9882485 | involved in, IBA
- nup54 (nucleoporin 54): acts upstream of or within, IMP PMID:25605329
- nup62l (nucleoporin 62 like): acts upstream of or within, IMP PMID:25605329
- otud4 (OTU deubiquitinase 4): acts upstream of or within, IGI with ZFIN:ZDB-MRPHLNO-100225-21, ZFIN:ZDB-MRPHLNO-130916-1 PMID:23665588
- pkd2 (polycystic kidney disease 2): acts upstream of or within, IMP PMID:19488022
- pnhd (pinhead): acts upstream of or within, IGI with ZFIN:ZDB-GENO-210406-14 PMID:32064309; IMP PMID:32064309
- pou5f3 (POU domain, class 5, transcription factor 3): acts upstream of or within, IMP PMID:16775002
- ppp4ca (protein phosphatase 4, catalytic subunit a): acts upstream of or within, IMP PMID:22595677
- ppp4cb (protein phosphatase 4, catalytic subunit b): acts upstream of or within, IGI with ZFIN:ZDB-MRPHLNO-041116-3, ZFIN:ZDB-MRPHLNO-120606-3 PMID:22595677; IGI with ZFIN:ZDB-MRPHLNO-080825-1, ZFIN:ZDB-MRPHLNO-120606-3 PMID:22595677; IMP PMID:22595677
- runx2b (RUNX family transcription factor 2b): acts upstream of or within, IGI with ZFIN:ZDB-MRPHLNO-061127-3, ZFIN:ZDB-MRPHLNO-111209-6 PMID:22087291; IGI with ZFIN:ZDB-MRPHLNO-061127-3, ZFIN:ZDB-MRPHLNO-111209-7 PMID:22087291
- shha (sonic hedgehog signaling molecule a): acts upstream of or within, IMP PMID:15539490
- skia (SKI proto-oncogene a): acts upstream of or within, IDA PMID:10906458; IMP PMID:11477695
- smad1 (SMAD family member 1): acts upstream of or within, IGI with ZFIN:ZDB-MRPHLNO-041217-8, ZFIN:ZDB-MRPHLNO-140620-7 PMID:24488494; IGI with ZFIN:ZDB-MRPHLNO-140620-6, ZFIN:ZDB-MRPHLNO-140620-7 PMID:24488494 | involved in, IEA
- smad5 (SMAD family member 5): acts upstream of or within, IGI with ZFIN:ZDB-GENO-980202-960 PMID:11222140; IMP PMID:19855136; IGI with ZFIN:ZDB-MRPHLNO-041217-8, ZFIN:ZDB-MRPHLNO-140620-6 PMID:24488494; IGI with ZFIN:ZDB-MRPHLNO-041217-8, ZFIN:ZDB-MRPHLNO-140620-7 PMID:24488494; 2 more | involved in, IEA
- smad9 (SMAD family member 9): acts upstream of or within, IGI with ZFIN:ZDB-MRPHLNO-041217-8, ZFIN:ZDB-MRPHLNO-140620-6 PMID:24488494; IGI with ZFIN:ZDB-MRPHLNO-140620-6, ZFIN:ZDB-MRPHLNO-140620-7 PMID:24488494 | involved in, IEA
- sox19b (SRY-box transcription factor 19b): acts upstream of or within, IDA PMID:22522081
- sox21a (SRY-box transcription factor 21a): acts upstream of or within, IMP PMID:15037315 | involved in, IMP PMID:15037315
- stk36 (serine/threonine kinase 36 (fused homolog, Drosophila)): acts upstream of or within, IMP PMID:21145463
- tdgf1 (teratocarcinoma-derived growth factor 1): acts upstream of or within, IMP PMID:22522081
- tll1 (tolloid-like 1): acts upstream of or within, IMP PMID:11969259; IGI with ZFIN:ZDB-MRPHLNO-041217-9, ZFIN:ZDB-MRPHLNO-060818-1 PMID:16518392; IGI with ZFIN:ZDB-MRPHLNO-041217-9, ZFIN:ZDB-MRPHLNO-060818-1, ZFIN:ZDB-MRPHLNO-060818-2 PMID:16518392; IMP PMID:16530746; 3 more | involved in, IBA
- tsc22d3 (TSC22 domain family, member 3): acts upstream of or within, IGI with ZFIN:ZDB-MRPHLNO-100225-21, ZFIN:ZDB-MRPHLNO-130916-1 PMID:23665588; IMP PMID:23665588
- usp15 (ubiquitin specific peptidase 15): acts upstream of or within, IMP PMID:20040115
- usp25 (ubiquitin specific peptidase 25): acts upstream of or within, IMP PMID:20040115
- usp5 (ubiquitin specific peptidase 5 (isopeptidase T)): acts upstream of or within, IMP PMID:20040115
- wnt8a (wingless-type MMTV integration site family, member 8a): acts upstream of or within, IGI with vox, ventx PMID:15269175; IMP PMID:15269175; IGI with ZFIN:ZDB-MRPHLNO-050509-2 PMID:15772132; IGI with ZFIN:ZDB-GENO-980202-1488, ZFIN:ZDB-MRPHLNO-060130-10, ZFIN:ZDB-MRPHLNO-060130-7, ZFIN:ZDB-MRPHLNO-060130-8 PMID:16216234; 6 more
- zbtb4 (zinc finger and BTB domain containing 4): acts upstream of or within, IMP PMID:20978132
- zeb2a (zinc finger E-box binding homeobox 2a): acts upstream of or within, IGI with ZFIN:ZDB-MRPHLNO-080717-4, ZFIN:ZDB-MRPHLNO-080717-6 PMID:18351671; IMP PMID:18351671
- zmiz2 (zinc finger, MIZ-type containing 2): acts upstream of or within, IMP PMID:25912688

Genes annotated directly: involved in, IBA (4):
acvrl1, bmp1b, fgf8b, nog2

Further genes annotated to more specific terms (26):
adnpb, atl1, b4galt5, eif4a3, eomesa, evx1, foxn4, gid8a, gid8b, gli1, ift46, lhx3, lhx4, map2k4a, map3k4, mapk8b, mib1, net1, prdm12b, prr7, robo3, smad4a, smo, tcf7, twsg1b,
yap1
